# parasegment 4

Organism: Drosophila melanogaster
Source: FlyBase phenotype annotations (phenotypic class, or the anatomical structure affected)

Embryonic metameric unit comprising the posterior compartment of thoracic segment 1 and the anterior compartment of thoracic segment 2.

Genes whose perturbation gives this phenotype (5):
- eIF4A (eukaryotic translation initiation factor 4A): eIF4A<162-5> PMID:8455559; eIF4A<162-18> PMID:8455559; eIF4A<162-8> PMID:8455559; 1 more
- eve (even skipped): eve<hs.PS> (heat sensitive) PMID:11245576; eve<1> PMID:11245576
- ftz (fushi tarazu): ftz<hs.PS> (heat sensitive) PMID:11245576; ftz<11> PMID:8852847; ftz<13> PMID:8852847; 1 more
- ftz-f1 (ftz transcription factor 1): ftz-f1<209> PMID:14654217
- Ubx (Ultrabithorax): Ubx<Ia.hs> PMID:7498738; Ubx<IVa.hs> (embryonic stage, heat sensitive) PMID:2105847; Ubx<Ib.hs> (embryonic stage, heat sensitive) PMID:2105847; 3 more

Identifier: FBbt:00000142
Parent terms: is a parasegment
Child terms with annotated genes: mesothoracic segment anterior compartment (1)
